# Brain_Rickman01_53genes

Organism: Homo sapiens
Source: GeneSigDB
Tissue: Brain
Study organism: Human
Platform: affy_HuGeneFL
Source paper: PMID 11559565, Table31

Table 3. A subset of the 193 genes expressed at higher levels in grade I tumors compared with grade IV tumors  listed by category

Genes (52):
- ABLIM1 (actin binding LIM protein 1)
- ACAN (aggrecan)
- APOD (apolipoprotein D)
- CCL3 (C-C motif chemokine ligand 3)
- CCL4 (C-C motif chemokine ligand 4)
- CD59 (CD59 molecule (CD59 blood group))
- CHAD (chondroadherin)
- COL9A1 (collagen type IX alpha 1 chain)
- COL9A3 (collagen type IX alpha 3 chain)
- CSPG4 (chondroitin sulfate proteoglycan 4)
- DTNA (dystrobrevin alpha)
- DUSP1 (dual specificity phosphatase 1)
- ECM1 (extracellular matrix protein 1)
- EGR3 (early growth response 3)
- EMP2 (epithelial membrane protein 2)
- FOS (Fos proto-oncogene, AP-1 transcription factor subunit)
- GPR17 (G protein-coupled receptor 17)
- GRIA2 (glutamate ionotropic receptor AMPA type subunit 2)
- HTRA1 (HtrA serine peptidase 1)
- IL1B (interleukin 1 beta)
- KLRC1 (killer cell lectin like receptor C1)
- KLRC3 (killer cell lectin like receptor C3)
- LPL (lipoprotein lipase)
- NCAM1 (neural cell adhesion molecule 1)
- NTRK3 (neurotrophic receptor tyrosine kinase 3)
- OPCML (opioid binding protein/cell adhesion molecule like)
- OXTR (oxytocin receptor)
- PDE4B (phosphodiesterase 4B)
- PIK3R1 (phosphoinositide-3-kinase regulatory subunit 1)
- PRKACB (protein kinase cAMP-activated catalytic subunit beta)
- PRKD1 (protein kinase D1)
- RAB31 (RAB31, member RAS oncogene family)
- RUNX1T1 (RUNX1 partner transcriptional co-repressor 1)
- S100A1 (S100 calcium binding protein A1)
- SEMA5A (semaphorin 5A)
- SERPINE2 (serpin family E member 2)
- SERPING1 (serpin family G member 1)
- SGK1 (serum/glucocorticoid regulated kinase 1)
- SMAD3 (SMAD family member 3)
- SNCA (synuclein alpha)
- SPOCK1 (SPARC (osteonectin), cwcv and kazal like domains proteoglycan 1)
- THBS4 (thrombospondin 4)
- TIMP4 (TIMP metallopeptidase inhibitor 4)
- TLE2 (TLE family member 2, transcriptional corepressor)
- TM4SF1 (transmembrane 4 L six family member 1)
- TMOD1 (tropomodulin 1)
- TNK2 (tyrosine kinase non receptor 2)
- TSPAN7 (tetraspanin 7)
- TYRO3 (TYRO3 protein tyrosine kinase)
- VCAN (versican)
- ZBTB16 (zinc finger and BTB domain containing 16)
- ZFP36 (ZFP36 zinc finger CCCH-type)
